amino acid metabolic disorder
Homo sapiens, Alliance of Genome Resources disease annotations

An inherited metabolic disorder that is characterized by impaired synthesis and degradation of amino acids.

Identifier: DOID:9252
Synonyms: amino acid metabolism, inborn error; amino acid metabolism, inborn errors; Amino Acid Metabolism, Inherited Disorders; Congenital Amino Acidopathy; inborn amino acid metabolism disorders; inborn amino acidopathies
Parent terms: is a inherited metabolic disorder
Child terms with annotated genes: hypermethioninemia (4); 2-hydroxyglutaric aciduria (5); serine deficiency (3); methylmalonic aciduria and homocystinuria type cblG (1); adenylosuccinase lyase deficiency (1); cerebral creatine deficiency syndrome (3); hydroxyprolinemia (1); organic acidemia (37); GABA aminotransferase deficiency (1); succinic semialdehyde dehydrogenase deficiency (1); gamma-amino butyric acid metabolism disorder (2); multiple acyl-CoA dehydrogenase deficiency (4); lysinuric protein intolerance (1); dicarboxylic aminoaciduria (1); Brunner syndrome (1); 3-hydroxyisobutryl-CoA hydrolase deficiency (1); CASGID syndrome (1); diphthamide deficiency syndrome (3); mitochondrial short-chain enoyl-CoA hydratase 1 deficiency (1); 3-hydroxy-3-methylglutaryl-CoA lyase deficiency (2); neurodevelopmental disorder with spastic paraplegia and microcephaly (1); neurodevelopmental disorder with cardiomyopathy, spasticity, and brain abnormalities (1); congenital glutamine deficiency (1); developmental and epileptic encephalopathy 116 (1); immunodeficiency, developmental delay, and hypohomocysteinemia (1); mitochondrial DNA depletion syndrome 5 (1); hyperprolinemia (2); glutathione synthetase deficiency (1); tetrahydrobiopterin (BH4)-deficient hyperphenylalaninemia (4); HMG-CoA synthase 2 deficiency (1); oxoglutarate dehydrogenase deficiency (2); dimethylglycine dehydrogenase deficiency (1); aromatic L-amino acid decarboxylase deficiency (1); branched-chain keto acid dehydrogenase kinase deficiency (1); cystathioninuria (1); gamma-glutamyl transpeptidase deficiency (1); pentosuria (1); fumarase deficiency (1); isolated sulfite oxidase deficiency (1); 2-aminoadipic 2-oxoadipic aciduria (1); prolidase deficiency (1); carboxypeptidase N deficiency (1); congenital nonspherocytic hemolytic anemia 7 (1); familial hypertryptophanemia (1); nuclear type mitochondrial complex I deficiency 20 (1); hydroxykynureninuria (1); leucine-sensitive hypoglycemia of infancy (1); sarcosinemia (1); Hartnup disease (1); systemic primary carnitine deficiency disease (1); propionic acidemia (3); beta-ketothiolase deficiency (1); isovaleric acidemia (1); multiple carboxylase deficiency (2); Albinism (47); Valinemia (1); Glutaric Aciduria (2); homocystinuria (11); histidine metabolism disease (2); cystinuria (3)
Evidence codes: IAGP association of genotype and phenotype; IEA electronic annotation; IEP expression pattern

Associated genes (33):
- HMGCLL1 (3-hydroxy-3-methylglutaryl-CoA lyase like 1): implicated via orthology, IEA based on Hmgcl (Dme)
- SHMT1 (serine hydroxymethyltransferase 1): implicated via orthology, IEA based on Shmt (Dme)
- CTH (cystathionine gamma-lyase): implicated, IAGP PMID:12574942
- PCCA (propionyl-CoA carboxylase subunit alpha): implicated, IAGP PMID:9385377
- BCAT2 (branched chain amino acid transaminase 2): implicated via orthology, IEA based on Bcat (Dme)
- TYR (tyrosinase): implicated via orthology, IEA based on Tyr (Rno)
- OAT (ornithine aminotransferase): implicated via orthology, IEA based on oatr-1 (Cel)
- HIBADH (3-hydroxyisobutyrate dehydrogenase): implicated via orthology, IEA based on Hibadh (Dme)
- TARS2 (threonyl-tRNA synthetase 2, mitochondrial): implicated via orthology, IEA based on THS1 (Sce)
- IVD (isovaleryl-CoA dehydrogenase): implicated, IAGP PMID:2063866
- MAT1A (methionine adenosyltransferase 1A): implicated via orthology, IEA based on Sams (Dme)
- PCCB (propionyl-CoA carboxylase subunit beta): implicated, IAGP PMID:8411997
- TARS3 (threonyl-tRNA synthetase 3): implicated via orthology, IEA based on THS1 (Sce)
- GAMT (guanidinoacetate N-methyltransferase): implicated, IAGP PMID:8651275
- SLC25A15 (solute carrier family 25 member 15): implicated, IAGP PMID:10805333; IAGP PMID:10369256
- TARS1 (threonyl-tRNA synthetase 1): implicated via orthology, IEA based on THS1 (Sce)
- HMGCL (3-hydroxy-3-methylglutaryl-CoA lyase): implicated, IAGP PMID:8440722 | implicated via orthology, IEA based on Hmgcl (Dme)
- GCSH (glycine cleavage system protein H): marker, IEP PMID:7070876
- PRODH (proline dehydrogenase 1): implicated, IAGP PMID:12217952
- ECHS1 (enoyl-CoA hydratase, short chain 1): implicated via orthology, IEA based on Echs1 (Dme)
- GPT (glutamic--pyruvic transaminase): implicated via orthology, IEA based on Alat (Dme)
- BCAT1 (branched chain amino acid transaminase 1): implicated via orthology, IEA based on Bcat (Dme)
- SHMT2 (serine hydroxymethyltransferase 2): implicated via orthology, IEA based on Shmt (Dme)
- MAT2A (methionine adenosyltransferase 2A): implicated via orthology, IEA based on Sams (Dme)
- NAGS (N-acetylglutamate synthase): implicated, IAGP PMID:12594532
- GLUL (glutamate-ammonia ligase): implicated via orthology, IEA based on Gs2 (Dme)
- GPT2 (glutamic--pyruvic transaminase 2): implicated via orthology, IEA based on Alat (Dme)
- HIBCH (3-hydroxyisobutyryl-CoA hydrolase): implicated via orthology, IEA based on Hibch (Dme)
- PHGDH (phosphoglycerate dehydrogenase): implicated, IAGP PMID:11055895
- KMO (kynurenine 3-monooxygenase): implicated via orthology, IEA based on cn (Dme)
- ASL (argininosuccinate lyase): implicated, IAGP PMID:2263616
- HYKK (hydroxylysine kinase): implicated via orthology, IEA based on Hykk (Dme)
- ALDH18A1 (aldehyde dehydrogenase 18 family member A1): implicated via orthology, IEA based on P5cs (Dme)

Associated genes: implicated, IAGP (11):
- ACAD8 (acyl-CoA dehydrogenase family member 8)
- ACADSB (acyl-CoA dehydrogenase short/branched chain)
- ACY1 (aminoacylase 1)
- AGXT2 (alanine--glyoxylate aminotransferase 2)
- ALDH6A1 (aldehyde dehydrogenase 6 family member A1)
- ASPNAT (aspartate N-acetyltransferase)
- GLS (glutaminase)
- GSTZ1 (glutathione S-transferase zeta 1)
- MCEE (methylmalonyl-CoA epimerase)
- OPLAH (5-oxoprolinase, ATP-hydrolysing)
- SLC36A2 (solute carrier family 36 member 2)

Further genes annotated to more specific terms (199):
AASS, ABAT, ABCC8, ACAD9, ACAT1, ACSF3, ADK, ADSL, AHCY, ALDH4A1, ALDH5A1, AMT, AP3B1, AP3D1, APOE, ARG1, ARG2, ASS1, ATP1A1, ATP1A2, AUH, B3GAT2, BCHE, BCKDHA, BCKDHB,
BCKDK, BLOC1S1, BLOC1S2, BLOC1S3, BLOC1S4, BLOC1S5, BLOC1S6, BOLA3, BTD, CA2, CACNA1F, CAD, CAMKMT, CAT, CBS, CCL2, CCL5, CCZ1, CCZ1B, CD320, CLPB, CPN1, CPS1, CXCL1, CXCL5,
CXCR4, D2HGDH, DBT, DCT, DCXR, DDC, DHTKD1, DLD, DMGDH, DNAJC12, DNAJC19, DPH1, DPH2, DPH5, DTNBP1, DUOX1, DUOX2, DYRK1A, ECE1, ECHDC2, EDNRA, ETFA, ETFB, ETFDH, F10,
F12, F2, F8, FAH, FH, FKBP1A, FKBP1C, G6PD, GATM, GCDH, GCH1, GCLC, GGT1, GLDC, GNMT, GPR143, GPX1, GRIA1, GRIN2A, GRIN2B, GSS, HAL, HCFC1, HGD, HLCS,
HMGCS2, HNF1A, HPD, HPS1, HPS3, HPS4, HPS5, HPS6, HTRA2, ICAM1, IDH1, IDH2, IGFBP3, KIT, KXD1, KYNU, L2HGDH, LIPT2, LMBRD1, LRMDA, LYST, MAOA, MC1R, MCCC1, MCCC2,
MEST, MITF, MLPH, MMAA, MMAB, MMACHC, MMADHC, MMUT, MRS2, MTHFR, MTR, MTRR, MYO5A, MYO5B, MYO5C, NEFH, NFE2L2, NGF, NPPB, NSF, NSMAF, OCA2, OGDH, OGDHL, OPA3,
OTC, PAH, PCBD1, PEPD, PPM1K, PRDX1, PRODH2, PSAT1, PSPH, PTS, QDPR, RAB27A, RAB38, RABGGTA, SARDH, SERAC1, SLC1A1, SLC22A5, SLC24A5, SLC25A1, SLC25A12, SLC25A13, SLC25A18, SLC25A2, SLC25A32,
SLC3A1, SLC45A2, SLC6A19, SLC6A8, SLC6A9, SLC7A11, SLC7A7, SLC7A9, SNAI2, SNAPIN, SOD2, SUCLA2, SUGCT, SUOX, TAFAZZIN, TAT, TDO2, THAP11, TIMM50, TYRP1, UROC1, VPS33A, WDFY3, WDFY4
